# exocytic vesicle

Organism: Caenorhabditis elegans
Source: Gene Ontology annotations
Aspect: cellular component
Evidence codes: IBA biological aspect of ancestor; IDA direct assay; ISS sequence or structural similarity

A transport vesicle that mediates transport from an intracellular compartment to the plasma membrane, and fuses with the plasma membrane to release various cargo molecules, such as proteins or hormones, by exocytosis.

Genes annotated directly (2):
- vha-5 (V-type proton ATPase 116 kDa subunit a 2): located in, IDA PMID:16785323
- aex-1 (C2 domain-containing protein aex-1): located in, ISS PMID:11804572

Genes annotated directly: is active in, IBA (12):
- cla-1 (Protein clarinet)
- T27E4.1 (C2 domain-containing protein)
- snt-7 (C2 domain-containing protein)
- DH11.5 (C2 domain-containing protein)
- snt-1 (C2 domain-containing protein;Synaptotagmin-1)
- snt-3 (C2 domain-containing protein)
- sue-1 (C2 domain-containing protein)
- snt-4 (C2 domain-containing protein)
- snt-2 (Synaptotagmin 2)
- snt-5 (C2 domain-containing protein)
- aex-6 (small monomeric GTPase)
- snt-6 (C2 domain-containing protein)

Further genes annotated to more specific terms (35):
- arl-8 (ADP-ribosylation factor-like protein 8B)
- C18B2.5 (G domain-containing protein)
- cat-1 (Major facilitator superfamily (MFS) profile domain-containing protein)
- cho-1 (High-affinity choline transporter 1)
- clic-1 (Clathrin light chain)
- dop-3 (Dopamine receptor 3)
- dpy-23 (AP-2 complex subunit mu)
- eat-4 (Major facilitator superfamily (MFS) profile domain-containing protein;putative vesicular glutamate transporter eat-4)
- flwr-1 (Calcium channel flower)
- lgc-46 (putative ligand-gated ion channel 46)
- lnp-1 (Endoplasmic reticulum junction formation protein lunapark;Endoplasmic reticulum junction formation protein lunapark-1)
- mctp-1 (C2 domain-containing protein)
- mfsd-6 (Major facilitator superfamily associated domain-containing protein)
- rab-3 (Ras-related protein Rab-3)
- rbf-1 (Rabphilin-1)
- sam-4 (BLOC-1-related complex subunit 5)
- slc-17.1 (Sialin)
- snb-1 (Synaptobrevin-1)
- sng-1 (Synaptogyrin homolog 1)
- snn-1 (ATP-grasp domain-containing protein)
- snpn-1 (SNAPIN protein homolog)
- sph-1 (MARVEL domain-containing protein)
- sup-1 (Protein SUP-1)
- syx-17 (t-SNARE coiled-coil homology domain-containing protein)
- syx-7 (t-SNARE coiled-coil homology domain-containing protein)
- unc-11 (Phosphatidylinositol-binding clathrin assembly protein unc-11)
- unc-13 (Phorbol ester/diacylglycerol-binding protein unc-13;Protein kinase C)
- unc-17 (Vesicular acetylcholine transporter unc-17)
- unc-26 (Synaptojanin)
- unc-41 (Putative stoned B-like protein)
- unc-47 (Vesicular GABA transporter)
- unc-57 (Endophilin-A homolog)
- vglu-2 (Major facilitator superfamily (MFS) profile domain-containing protein)
- vglu-3 (putative vesicular glutamate transporter vglu-3)
- Y57G11C.22 (PRKCA-binding protein)

Identifier: GO:0070382
Synonyms: exocytic constitutive secretory pathway transport vesicle; exocytotic vesicle
Parent terms: is a transport vesicle; is a secretory vesicle
Child terms with annotated genes: synaptic vesicle (42); exocytic vesicle membrane (22)
